# sphingomyelin phosphodiesterase activator activity (GO:0016230)

Organism: Homo sapiens
Source: miEAA, GO Annotations indirect mature

microRNAs (87):
hsa-miR-106a-5p, hsa-miR-106b-5p, hsa-miR-128-1-5p, hsa-miR-128-2-5p, hsa-miR-150-5p, hsa-miR-16-5p, hsa-miR-17-3p, hsa-miR-17-5p, hsa-miR-1827, hsa-miR-186-3p, hsa-miR-20a-5p, hsa-miR-20b-5p, hsa-miR-214-5p, hsa-miR-22-3p, hsa-miR-24-3p, hsa-miR-2861, hsa-miR-302a-3p, hsa-miR-302b-3p, hsa-miR-302c-3p, hsa-miR-302d-3p, hsa-miR-302e, hsa-miR-3116, hsa-miR-3130-3p, hsa-miR-3178, hsa-miR-372-3p,
hsa-miR-373-3p, hsa-miR-3929, hsa-miR-4252, hsa-miR-4284, hsa-miR-4466, hsa-miR-4478, hsa-miR-4505, hsa-miR-455-3p, hsa-miR-4722-5p, hsa-miR-4731-5p, hsa-miR-4763-5p, hsa-miR-4787-5p, hsa-miR-485-5p, hsa-miR-495-3p, hsa-miR-5089-5p, hsa-miR-512-3p, hsa-miR-5186, hsa-miR-519d-3p, hsa-miR-520a-3p, hsa-miR-520b-3p, hsa-miR-520c-3p, hsa-miR-520d-3p, hsa-miR-520e-3p, hsa-miR-520g-3p, hsa-miR-520h,
hsa-miR-526b-3p, hsa-miR-548ae-3p, hsa-miR-548ah-3p, hsa-miR-548aj-3p, hsa-miR-548am-3p, hsa-miR-548aq-3p, hsa-miR-548j-3p, hsa-miR-548q, hsa-miR-548x-3p, hsa-miR-5588-3p, hsa-miR-5589-5p, hsa-miR-5684, hsa-miR-5688, hsa-miR-5690, hsa-miR-5787, hsa-miR-618, hsa-miR-619-5p, hsa-miR-6499-5p, hsa-miR-6506-5p, hsa-miR-6514-3p, hsa-miR-661, hsa-miR-665, hsa-miR-6746-5p, hsa-miR-675-5p, hsa-miR-6771-5p,
hsa-miR-6778-3p, hsa-miR-6781-5p, hsa-miR-6808-5p, hsa-miR-6811-3p, hsa-miR-6847-3p, hsa-miR-6884-5p, hsa-miR-6893-5p, hsa-miR-6894-3p, hsa-miR-7977, hsa-miR-93-5p, hsa-miR-939-3p, hsa-miR-940
